# Fc epsilon RI signaling pathway

Organism: Homo sapiens
Source: miEAA, miRPathDB KEGG mature

microRNAs (49):
- hsa-let-7a-5p
- hsa-let-7g-5p
- hsa-miR-124-3p
- hsa-miR-125a-5p
- hsa-miR-125b-5p
- hsa-miR-126-3p
- hsa-miR-1268a
- hsa-miR-1268b
- hsa-miR-143-3p
- hsa-miR-155-5p
- hsa-miR-181a-5p
- hsa-miR-184
- hsa-miR-188-5p
- hsa-miR-196b-3p
- hsa-miR-196b-5p
- hsa-miR-19a-3p
- hsa-miR-203a-3p
- hsa-miR-2117
- hsa-miR-214-3p
- hsa-miR-224-5p
- hsa-miR-27a-3p
- hsa-miR-29b-3p
- hsa-miR-3134
- hsa-miR-346
- hsa-miR-34a-5p
- hsa-miR-365a-3p
- hsa-miR-422a
- hsa-miR-424-5p
- hsa-miR-425-3p
- hsa-miR-429
- hsa-miR-433-3p
- hsa-miR-450a-2-3p
- hsa-miR-451a
- hsa-miR-452-5p
- hsa-miR-4632-3p
- hsa-miR-4643
- hsa-miR-494-3p
- hsa-miR-497-5p
- hsa-miR-5089-3p
- hsa-miR-542-3p
- hsa-miR-550a-3p
- hsa-miR-585-3p
- hsa-miR-625-3p
- hsa-miR-663a
- hsa-miR-668-3p
- hsa-miR-6842-3p
- hsa-miR-6853-5p
- hsa-miR-7-5p
- hsa-miR-708-5p
